histone isonicotinyltransferase activity
Sus scrofa, Gene Ontology annotations

Catalysis of the reaction: isonicotinyl-CoA + histone = coA + N(6)-isonicotinyl-histone.

Identifier: GO:0140230
Parent terms: is a histone modifying activity
Aspect: molecular function
Evidence codes: IEA electronic annotation

Genes annotated directly (1):
- EP300 (E1A binding protein p300): enables, IEA
